Organism: Mus musculus
Source: Gene Ontology annotations
Aspect: biological process
Evidence codes: IBA biological aspect of ancestor; IDA direct assay; IEA electronic annotation; IGI genetic interaction; IMP mutant phenotype; ISO sequence orthology; ISS sequence or structural similarity

Genes annotated directly (6):
- Agrp (agouti related neuropeptide): involved in, IEA; ISO
- Ghrl (ghrelin): acts upstream of or within, IDA PMID:15070777; IGI with Ghsr PMID:15070777; IMP PMID:17060947 | involved in, IDA PMID:16322794; IBA; ISO
- Ghsr (growth hormone secretagogue receptor): involved in, IMP PMID:16322794
- Npy (neuropeptide Y): involved in, ISS; ISO; IEA
- Oprm1 (opioid receptor, mu 1): involved in, ISO
- Or4m1 (olfactory receptor family 4 subfamily M member 1): involved in, IMP PMID:32337066

Shown not to apply (1):
- Ghrl : acts upstream of or within, IMP PMID:14585959; IMP PMID:15148384

GO term: positive regulation of appetite
Any process that increases appetite.
Identifier: GO:0032100
Synonyms: up regulation of appetite; up-regulation of appetite; upregulation of appetite
Parent terms: is a positive regulation of response to food; is a regulation of appetite
